Disease: 3-phosphoserine phosphatase deficiency, infantile/juvenile form
Species: Homo sapiens
Database: Orphanet rare diseases and associated genes
Description: 3-Phosphoserine phosphatase deficiency is an extremely rare form of serine deficiency syndrome characterized clinically by congenital microcephaly and severe psychomotor retardation in the single reported case to date, which was associated with Williams syndrome.
Identifier: ORPHA:79350
Parent terms: is a Serine biosynthesis pathway deficiency, infantile/juvenile form

Associated genes (1):
- PSPH (phosphoserine phosphatase): disease-causing germline mutation(s), PMID:14673469
